Cupiennius salei: curated Gene Ontology annotations
Source: UniProt-GOA
Evidence codes: EXP inferred from experiment; IDA direct assay; ISS sequence or structural similarity; TAS traceable author statement

defense response to Gram-negative bacterium (biological process, GO:0050829)
- P86798 (Ctenidin-1): involved in, IDA PMID:20369272

defense response to Gram-positive bacterium (biological process, GO:0050830)
- P86798: involved in, IDA PMID:20369272

venom-mediated disruption of extracellular matrix in another organism (biological process, GO:0044523)
- A0A0S4JYH2 (Hyaluronidase-like enzyme CsHyal): involved in, TAS PMID:26630650

cytoskeleton (cellular component, GO:0005856)
- T1D1T4 (Putative actin): located in, ISS

dense body (cellular component, GO:0097433)
- T1D1T4: located in, ISS

extracellular region (cellular component, GO:0005576)
- B3EWS5 (Toxin CSTX-8): located in, EXP PMID:22672445
- B3EWS6 (Toxin CSTX-12): located in, EXP PMID:22672445
- B3EWT1 (Toxin CSTX-11): located in, EXP PMID:22672445
- P86798: located in, IDA PMID:20369272; located in, ISS
- P83619 (Cupiennin-1a): located in, EXP PMID:10669026
- A0A0S4JYH2: located in, IDA PMID:26630650
- P58604 (Toxin CSTX-9): located in, EXP PMID:11693532
- B3EWT0 (Toxin CSTX-10): located in, EXP PMID:22672445
- P86797 (Ctenidin-3): located in, ISS
- P81694 (Toxin CSTX-1): located in, EXP PMID:8016851
- P83919 (Neurotoxic enhancer CSTX-13): located in, EXP PMID:15272079

focal adhesion (cellular component, GO:0005925)
- T1D1T4: located in, ISS

plasma membrane (cellular component, GO:0005886)
- T1D1T4: located in, ISS

chloride ion binding (molecular function, GO:0031404)
- hc-5' (Tyrosinase copper-binding domain-containing protein): enables, ISS
- hc-2 (Tyrosinase copper-binding domain-containing protein): enables, ISS
- hc-6' (Tyrosinase copper-binding domain-containing protein): enables, ISS
- hc-6 (Tyrosinase copper-binding domain-containing protein): enables, ISS
- hc-3 (Tyrosinase copper-binding domain-containing protein): enables, ISS
- hc-1 (Tyrosinase copper-binding domain-containing protein): enables, ISS
- hc-6'' (Tyrosinase copper-binding domain-containing protein): enables, ISS
- hc-4 (Tyrosinase copper-binding domain-containing protein): enables, ISS
- hc-5 (Tyrosinase copper-binding domain-containing protein): enables, ISS

copper ion binding (molecular function, GO:0005507)
- hc-5': enables, ISS
- hc-2: enables, ISS
- hc-6': enables, ISS
- hc-6: enables, ISS
- hc-3: enables, ISS
- hc-1: enables, ISS
- hc-6'': enables, ISS
- hc-4: enables, ISS
- hc-5: enables, ISS

hyalurononglucosaminidase activity (molecular function, GO:0004415)
- A0A0S4JYH2: enables, IDA (has input hyaluronate; has input chondroitin sulfate) PMID:26630650
